Organism: Mus musculus
Source: miEAA, MNDR mature

microRNAs (1):
- mmu-miR-185-5p

microRNA set: Respiratory Distress Syndrome, Adult
